UCB-101333-3
Homo sapiens, Probes & Drugs

Targets (10):
- PDE4C (phosphodiesterase 4C): biochemical pActivity 5.3; cellular pActivity 6.1
- CHRM4 (cholinergic receptor muscarinic 4): biochemical pActivity 8.0
- CHRM1 (cholinergic receptor muscarinic 1): biochemical pActivity 7.7
- CHRM2 (cholinergic receptor muscarinic 2): biochemical pActivity 7.1
- PDE4B (phosphodiesterase 4B): biochemical pActivity 5.3; cellular pActivity 6.1
- CHRM3 (cholinergic receptor muscarinic 3): biochemical pActivity 8.5; cellular pActivity 8.5
- GPM3: biochemical pActivity 7.9
- PDE4D (phosphodiesterase 4D): biochemical pActivity 5.3; cellular pActivity 6.1
- PDE4A (phosphodiesterase 4A): biochemical pActivity 5.3; cellular pActivity 6.1
- CHRM5 (cholinergic receptor muscarinic 5): biochemical pActivity 7.2
